GO term: Rac protein signal transduction
Species: Dictyostelium discoideum
Database: Gene Ontology annotations
Description: An intracellular signaling cassette in which a small monomeric GTPase of the Rac subfamily relays a signal.
Identifier: GO:0016601
Synonyms: Rac mediated signal transduction
Parent terms: is a small GTPase-mediated signal transduction
Aspect: biological process
Evidence codes: IDA direct assay; IMP mutant phenotype

Genes annotated directly (4):
- rac1A (Rho GTPase): involved in, IDA PMID:22302991
- racG (Rho GTPase): involved in, IMP (has input rac1A) PMID:16950926
- racE (Rho GTPase): involved in, IMP PMID:31263268
- rac1B (Rho GTPase): involved in, IDA PMID:22302991
